Organism: Homo sapiens
Source: miEAA, GO Annotations indirect mature

microRNAs (152):
hsa-miR-548n, hsa-miR-4427, hsa-miR-3140-3p, hsa-miR-6790-3p, hsa-miR-424-5p, hsa-miR-653-3p, hsa-miR-181b-5p, hsa-miR-199a-5p, hsa-miR-21-5p, hsa-miR-548l, hsa-miR-146a-3p, hsa-miR-7703, hsa-miR-1305, hsa-miR-5571-5p, hsa-miR-4423-5p, hsa-miR-92a-3p, hsa-miR-1224-5p, hsa-miR-301b-3p, hsa-miR-4496, hsa-miR-195-5p, hsa-miR-26a-5p, hsa-miR-3115, hsa-miR-1257, hsa-miR-548p, hsa-miR-151a-5p,
hsa-miR-504-3p, hsa-miR-548a-3p, hsa-miR-6885-3p, hsa-miR-4512, hsa-miR-1297, hsa-miR-106a-3p, hsa-miR-548at-5p, hsa-miR-130b-3p, hsa-miR-302b-5p, hsa-miR-129-5p, hsa-miR-6501-5p, hsa-miR-6513-3p, hsa-miR-543, hsa-miR-335-3p, hsa-miR-92b-3p, hsa-miR-122-5p, hsa-miR-3617-5p, hsa-miR-19b-3p, hsa-miR-6814-5p, hsa-miR-4282, hsa-miR-4295, hsa-miR-4262, hsa-miR-4668-3p, hsa-miR-4524b-5p, hsa-miR-190a-3p,
hsa-miR-505-5p, hsa-miR-1304-5p, hsa-miR-454-3p, hsa-miR-186-5p, hsa-miR-1185-5p, hsa-miR-503-5p, hsa-miR-410-3p, hsa-miR-216b-3p, hsa-miR-505-3p, hsa-miR-3679-5p, hsa-miR-367-3p, hsa-miR-1227-3p, hsa-miR-301a-5p, hsa-miR-4659a-3p, hsa-miR-641, hsa-miR-6778-3p, hsa-miR-3666, hsa-miR-4659b-3p, hsa-miR-4465, hsa-miR-497-5p, hsa-miR-124-3p, hsa-miR-4430, hsa-miR-5680, hsa-miR-15a-5p, hsa-miR-5582-3p,
hsa-miR-19a-3p, hsa-miR-548az-3p, hsa-miR-4325, hsa-miR-421, hsa-miR-1277-5p, hsa-miR-8066, hsa-miR-548c-3p, hsa-miR-433-5p, hsa-miR-32-5p, hsa-miR-6508-5p, hsa-miR-6504-3p, hsa-miR-4272, hsa-miR-146a-5p, hsa-miR-4999-3p, hsa-miR-4680-3p, hsa-miR-545-3p, hsa-miR-1-3p, hsa-miR-5187-3p, hsa-miR-6858-5p, hsa-miR-4304, hsa-miR-651-5p, hsa-miR-6875-3p, hsa-miR-596, hsa-miR-455-5p, hsa-miR-548ar-3p,
hsa-miR-6776-3p, hsa-miR-5089-5p, hsa-miR-3163, hsa-miR-25-3p, hsa-miR-181d-5p, hsa-miR-7159-5p, hsa-miR-6838-5p, hsa-miR-624-3p, hsa-miR-3191-5p, hsa-miR-192-5p, hsa-miR-744-3p, hsa-miR-363-3p, hsa-miR-3915, hsa-miR-4440, hsa-miR-15b-5p, hsa-miR-4653-5p, hsa-miR-301b-5p, hsa-miR-5011-5p, hsa-miR-4670-5p, hsa-miR-3605-5p, hsa-miR-130b-5p, hsa-miR-301a-3p, hsa-let-7c-3p, hsa-miR-95-5p, hsa-miR-5585-5p,
hsa-miR-337-3p, hsa-miR-629-3p, hsa-miR-16-5p, hsa-miR-181c-5p, hsa-miR-4689, hsa-miR-7844-5p, hsa-miR-548e-3p, hsa-miR-342-3p, hsa-miR-3921, hsa-miR-202-5p, hsa-miR-99a-5p, hsa-miR-215-5p, hsa-miR-8067, hsa-miR-4797-5p, hsa-miR-3135b, hsa-miR-199b-5p, hsa-miR-1468-3p, hsa-miR-181a-5p, hsa-miR-130a-3p, hsa-miR-3652, hsa-miR-4524a-5p, hsa-miR-646, hsa-miR-302d-5p, hsa-miR-150-5p, hsa-miR-26b-5p,
hsa-miR-619-5p, hsa-miR-548f-3p

microRNA set: positive regulation of toll-like receptor 7 signaling pathway (GO:0034157)
